Atrial myxoma familial
Homo sapiens, Enrichr library Rare Diseases AutoRIF Gene Lists

Set type: genes associated with a disease
Resource: https://amp.pharm.mssm.edu/geneshot/

Genes (19):
BCR, CA7, CCL3, CCM2, CCR5, CD34, CD79A, EVC, KRIT1, MAL, MMP2, MTDH, NKX2-5, PGP, POLE, POMC, PRKAR1A, REN, TBX5
